Gene set: urogenital system development
Species: Homo sapiens
Database: Harmonizome dataset GO Biological Process Annotations 2025
Description: The process whose specific outcome is the progression of the urogenital system over time, from its formation to the mature structure. (Gene Ontology, GO_0001655)
Link: http://amigo.geneontology.org/amigo/term/GO:0001655
Set type: biological process
Association: gene-biological process associations from curated gene annotations
Measurement: association by literature curation

Genes (10):
- ALOX15B (arachidonate 15-lipoxygenase type B)
- EPHB2 (EPH receptor B2)
- EPHB3 (EPH receptor B3)
- LHX1 (LIM homeobox 1)
- OSR1 (odd-skipped related transcription factor 1)
- OSR2 (odd-skipped related transciption factor 2)
- PAX2 (paired box 2)
- PAX8 (paired box 8)
- SHH (sonic hedgehog signaling molecule)
- SOX9 (SRY-box transcription factor 9)
